GAD Gene-Disease Associations
Organism: Homo sapiens
Source: Harmonizome
Gene-disease associations curated from genetic association studies

APOH (carotid stenosis; lupus erythematosus, systemic; lupus nephritis; disease cluster belonging to disease group cardiovascular (Genetic Association Database))
C1QC, MBP, STAT6 (birth weight; leukemia; leukemia, myeloid, acute; precursor cell lymphoblastic leukemia-lymphoma; disease cluster belonging to disease group cancer (Genetic Association Database))
APOE (migraine disorders; tension-type headache; disease cluster belonging to disease group neurological (Genetic Association Database))
FSHR (efficacy of follicle-stimulating hormone; disease cluster belonging to disease group other (Genetic Association Database))
ITGB3 (fetal loss, early; disease cluster belonging to disease group reproduction (Genetic Association Database))
GCK (glucose tolerance; metabolic syndrome; hyperglycemia; disease cluster belonging to disease group metabolic (Genetic Association Database))
APOE, CETP (lipoprotein, ldl; lipids; preeclampsia; apolipoproteins; disease cluster belonging to disease group reproduction (Genetic Association Database))
LEP, LEPR (breast neoplasms; carcinoma; mammary neoplasms; neovascularization, pathologic; disease cluster belonging to disease group cancer (Genetic Association Database))
SLC6A4 (serotonin transporter protein; disease cluster belonging to disease group unknown (Genetic Association Database))
F2, F5 (birth weight; post-partum bleeding; postpartum hemorrhage; pregnancy complications, hematologic; disease cluster belonging to disease group unknown (Genetic Association Database))
NOD2 (chronic ulcerative colitis; colitis, ulcerative; colonic neoplasms; crohn disease; crohn's disease; disease cluster belonging to disease group immune (Genetic Association Database))
AKR1B1, GFPT2, PARP1, SERPINE1 (chronic kidney insufficiency; diabetes mellitus type ii; diabetes mellitus, type 2; renal insufficiency, chronic; disease cluster belonging to disease group unknown (Genetic Association Database))
MYLK (sepsis; lung injury, acute; disease cluster belonging to disease group infection (Genetic Association Database))
IL15RA (body weight; obesity; syndrome; disease cluster belonging to disease group metabolic (Genetic Association Database))
FOXE1, NKX2-1, NKX2-5, PAX8 (congenital hypothyroidism; cretinism; disease cluster belonging to disease group developmental (Genetic Association Database))
ACE, ESR1, LEP, LPL, TLR4, VDR (coronary restenosis)
ASXL1 (leukemia, myeloid, acute; leukemia, myelomonocytic, chronic; myelodysplastic syndromes; preleukemia; disease cluster belonging to disease group cancer (Genetic Association Database))
APOA4 (triglycerides; cholesterol, vldl; disease cluster belonging to disease group metabolic (Genetic Association Database))
DPYD (carcinoma; colorectal neoplasms; stomach neoplasms; disease cluster belonging to disease group cancer (Genetic Association Database))
DACH2, FMR1, FOXL2, GALT, INHA (premature ovarian failure; An ovarian disease where ovaries do not produce estrogen despite high levels of circulating gonadotropins in women under 40. (Human Disease Ontology, DOID_5426))
PIK3CA (adenocarcinoma; adenocarcinoma, mucinous; breast neoplasms; carcinoma, ductal, breast; carcinoma, lobular; disease cluster belonging to disease group cancer (Genetic Association Database))
TRHR (body weight; thinness; disease cluster belonging to disease group metabolic (Genetic Association Database))
BLID (myopia (pathological); disease cluster belonging to disease group vision (Genetic Association Database))
TGFB1 (sarcoidosis; tuberculosis, pulmonary; disease cluster belonging to disease group immune (Genetic Association Database))
ACADM (lipid metabolism, inborn errors)
AMPD1 (anemia; brain death; disease cluster belonging to disease group hematological (Genetic Association Database))
MBL2, NOS2 (infection; The state of being infected such as from the introduction of a foreign agent such as serum, vaccine, antigenic substance or organism. (Experimental Factor Ontology, EFO_0000544))
CHRNA1, CHRNB3 (dizziness to tobacco; disease cluster belonging to disease group chemdependency (Genetic Association Database))
LEP, LPL (dyslipidemias; obesity; disease cluster belonging to disease group metabolic (Genetic Association Database))
GNB3 (serum potassium and total cholesterol levels but not; disease cluster belonging to disease group other (Genetic Association Database))
